Organism: Homo sapiens
Source: ChEA3 tissue library, heart
Content: genes co-expressed with the factor in samples of this tissue

Co-expressed genes (300):
CCDC9, TIMM44, ENKD1, CCDC22, LAMTOR2, NCAPH2, SUGP1, MUS81, LRRC45, SPAG7, CIAO3, SHARPIN, ANAPC15, CCDC61, IL17RC, ZNF446, PANK4, GPX4, NECAB3, PRCC, RABEP2, RNF25, ST6GALNAC4, HSPBP1, TYK2,
ING4, SGTA, IMP4, SGSM3, SPPL2B, P4HTM, TMED1, PLA2G4B, RANBP3, PPP6R2, SNX17, BAP1, RFXANK, INO80E, U2AF1L4, ZNRD2, USF1, PRDX5, ZNF696, BRAT1, CLASRP, CCDC124, GUK1, TFEB, NELFB,
NTHL1, MARK2, RTEL1, IFRD2, EVI5L, TSNARE1, POLL, MAD1L1, RNF31, INPP5E, KAT5, INO80B, DUS3L, TUFM, YJU2, PQBP1, FASTKD4, TBC1D10B, STX4, FARSA, PIH1D1, THYN1, HEXD, MAP3K10, PCIF1,
ACAP3, UBE2M, NAA80, TAB1, TRMT2A, DUS1L, MIB2, FBRSL1, XAB2, BAD, NOSIP, USP20, PMVK, VILL, STRA13, CTBP1, TMEM234, PITPNM1, METTL25B, POMGNT1, FCSK, CCDC167, HEXIM2, ARHGEF1, MRPL53,
TAFAZZIN, ELL, TBC1D22A, GPS1, BICRA, INTS9, UBALD1, TCEA2, TLE5, HAGHL, MLST8, RECQL5, AFMID, NOP10, CD81, CXXC1, PPP1R12C, ZNF276, BAIAP2, ZNF653, ZNF692, HTRA2, STARD3, PPIL2, ZFAND2B,
UCKL1, POLM, UCK1, DDAH2, ZNF76, COPE, TBL3, FBF1, ZFYVE21, MIEF2, BOLA1, MRPL2, RASD1, SCRIB, LRCH4, HACL2, TMEM175, NOC4L, DAZAP1, IL11RA, GIT1, ARPC5L, INPPL1, SLC2A4RG, TMEM222,
ATG4B, POLRMT, UQCR10, IFT27, TMEM86B, PPP2R1A, STYXL1, BAK1, CDIP1, ZNF34, ADCK2, MAPKAPK2, RAD23A, ZDHHC1, SCNN1D, ULK3, PACSIN1, LYL1, SPMIP6, INTS11, AKAP8L, ARHGAP4, BRF1, CTDSP1, SLC2A8,
GET3, TMEM129, TFPT, RNF167, FKBP8, ZSCAN18, JMJD4, MTHFSD, PCYT2, COG4, AUP1, VASP, PPOX, APBA3, THOP1, SNAPC4, C11orf68, MIR1199, ZNF777, MED24, NPEPL1, SCAND1, ELP5, GCHFR, FAM3A,
GAMT, SNTA1, RBM42, WDR25, VPS37D, PYCR2, LRRC23, DMAP1, PRDM8, DAB2IP, ATAD3A, BIN3, ZNF775, THAP4, MUL1, TIMM50, TTC38, ACBD4, PSMB10, MAGOH, ELAC2, STK11IP, CASKIN2, RP11-343C2.11, LAMTOR4,
SCO2, TPRN, AAMP, UQCRC1, MON1A, RFX1, ZNF213, FXR2, UROD, RAB3IL1, PPAN, DNAJC4, HDAC11, LRWD1, MRPL27, DPH7, MBD3, CTNNBL1, TMEM219, ANO8, E4F1, ANKRD54, TJAP1, SPG7, FUZ,
DNAJC17, RALGDS, SLC49A3, ZFPL1, MAPRE3, SAT2, TSSC4, DYNC2I2, ZCWPW1, PMPCA, ECSIT, SHB, JMJD6, EBF4, CUEDC2, PSMB7, CCDC85B, OXLD1, PEX10, KLC1, BLVRA, ASPSCR1, ZBTB48, TRIP10, PPFIA3,
RASGRP2, CARS2, VPS16, ZNF517, HSF1, MPP2, STOML2, ZNF263, ANKRD13B, GSDMD, LRP5L, TOR2A, TOM1, DNM2, GPSM1, DDRGK1, ETFB, ACTR1B, TBC1D13, COASY, COPS6, FAM50A, SNX15, ARAF, SF3B5

Transcription factor: ZBTB17 (zinc finger and BTB domain containing 17)
